Compound: DEOXYCHOLIC ACID
Species: Homo sapiens
Database: DSigDB
Evidence: PubChem bioassay activity

Targets (1):
- SLC5A7 (solute carrier family 5 member 7)
